Relations of Homo sapiens PBLD in curated interaction databases, through Pathway Commons

PBLD interacts with AMOT (BioGRID) [PMID 32296183]; BAG3 (BioGRID) [PMID 23824909]; BEND7 (IntAct/BioGRID) [PMID 32296183]; CCDC184 (IntAct/BioGRID) [PMID 25416956, 32296183]; CUL4A (BioGRID) [PMID 32235678]; EFHC2 (IntAct/BioGRID) [PMID 25416956, 31515488, 32296183]; ELMOD1 (BioGRID) [PMID 33961781]; FCAR (BioGRID) [PMID 33961781]; GRAP2 (IntAct/BioGRID) [PMID 32296183]; HNRNPH1 (BioGRID) [PMID 26760575]; LNX1 (IntAct/BioGRID) [PMID 25416956]; MATN3 (IntAct/BioGRID) [PMID 26186194, 28514442, 33961781]; MIOX (BioGRID) [PMID 33961781]; NRBF2 (BioGRID) [PMID 33961781]; PHYH (BioGRID) [PMID 35831314]; PLEKHS1 (IntAct/BioGRID) [PMID 28514442, 33961781]; STRAP (BioGRID/HPRD) [PMID 11355021]; TCF4 (IntAct/BioGRID) [PMID 25416956]; TRIP13 (IntAct/BioGRID/HPRD) [PMID 16189514, 25416956]; TRMT61A (IntAct/BioGRID) [PMID 26186194, 28514442, 33961781]; VAC14 (IntAct/BioGRID) [PMID 32296183]; ZRANB1 (IntAct/BioGRID) [PMID 26186194, 28514442, 32296183, 33961781].